Relations of Homo sapiens RSPO2 in curated interaction databases, through Pathway Commons

RSPO2 interacts with CATSPER1 (IntAct/BioGRID) [PMID 32296183]; CYSRT1 (IntAct/BioGRID) [PMID 32296183]; FZD7 (BioGRID) [PMID 28600110]; HOXA1 (IntAct/BioGRID) [PMID 32296183]; JMJD6 (IntAct/BioGRID) [PMID 23455924]; KRTAP10-1 (BioGRID) [PMID 25416956]; KRTAP10-4 (IntAct/BioGRID) [PMID 25416956]; KRTAP10-6 (IntAct/BioGRID) [PMID 32296183]; KRTAP10-7 (IntAct/BioGRID) [PMID 25416956, 32296183]; KRTAP10-9 (IntAct/BioGRID) [PMID 25416956]; KRTAP12-3 (IntAct/BioGRID) [PMID 32296183]; LGR4 (BioGRID) [PMID 24050775, 25504990, 29752411]; LGR5 (BioGRID) [PMID 29769720]; PLEKHF2 (IntAct/BioGRID) [PMID 25416956]; PPIB (IntAct/BioGRID) [PMID 30021884]; PURA (BIND) [PMID 10082537]; RNF43 (BioGRID) [PMID 29769720]; SLC39A7 (IntAct/BioGRID) [PMID 32296183]; SOX2 (BioGRID) [PMID 34732716]; SPRED1 (IntAct) [PMID 32814053]; SUV39H1 (IntAct/BioGRID) [PMID 23455924]; ZNF330 (IntAct/BioGRID) [PMID 32296183]; ZNF837 (IntAct/BioGRID) [PMID 32296183]; ZNRF3 (BioGRID) [PMID 24050775, 25504990, 28600110, 29752411, 29769720].